Declive (VI)
Mus musculus, Enrichr library Allen Brain Atlas

Set type: genes expressed above or below the brain average in a brain structure
Resource: http://www.brain-map.org/

Up-regulated or higher (301):
A2m, Abcd3, Ablim1, Acot2, Acsbg1, Aff1, Alkbh4, Alpk2, Als2, Dao, Aph1b, Appl2, Arap1, Arhgap28, Arhgap31, Arhgap5, Asph, Astn2, Atp2a3, Avpr1a, B3galnt2, B3gnt5, B4galt4, Bcar1, Bdkrb1,
Boc, Btg1, C15ORF39, C1ORF21, C20ORF173, C2ORF88, C3ORF18, C3ORF58, Cadm3, Calhm2, Card6, Casq2, Catsper1, Cbll1, Cbln1, Cbln3, CCL3L3, Cd300a, Cdc42bpa, Cdc42ep4, Cdh15, Cdkn1b, Celsr1, Cep120, Cep295nl,
Cep72, Cep76, Chd7, Cherp, Chn2, Cnksr3, Col18a1, Coro2b, Creg1, Ctdsp1, CYP4F12, Cyth3, Dck, Dgkd, Dipk1c, Dkk4, Dnajc3, Dnm3, Dock11, Dpf3, Dusp10, Dusp5, Dytn, Ebf1, Efhb,
Elovl2, En2, Erc1, Evx2, Exph5, Fam107a, Fam107b, Fam117a, Fam78b, Fgd3, Fgf7, Foxd4, Foxk2, Foxp4, Frem1, Fuz, G6pdx, Gab2, Galnt13, Gdf10, Ggn, Gipc2, Git2, Gli1, Gng13,
Gnpda2, Gpr180, Gpr63, Gprc5c, Gria4, Grid2, Grin2c, Grm4, H2az2, H4c16, Hbegf, Hcn4, Hdac10, Hdac8, Hepacam, Hes3, Hif3a, Hipk2, Hk2, Homer3, Hopx, Hsd11b1, Htr1b, Hydin, Dap,
Iglon5, Il16, Impdh1, Inpp5e, Itpripl2, Kcnc1, Kcnk1, Kcnk10, Kcnn3, Kcnt1, Khnyn, Khsrp, KIAA1377, KIAA2026, Kit, Kitl, Lcat, Lgi4, Lgr4, Lhpp, Lhx1, Lin28a, Lin7a, Lingo3, LOC100507656,
Lrig1, Lrrk1, Lxn, Ly75, Man2a2, Mapkbp1, Max, Mcc, Metrn, Mier1, Mier3, Mmp24, Mmp25, Mpeg1, Mpzl1, MRGPRX4, Mtus1, Mybpc1, Mybpc3, Myod1, Myorg, Nat8b-ps, Nbr1, Neurod1, Nexn,
Nkain4, Nobox, Npas3, Ntn1, Nwd1, Odf2, Opn3, Or1l8, Pals2, Paqr6, Pax6, Pbx1, Pcbp4, Pcdhgc3, Pcgf2, Pcp2, Pcsk6, Pdcl, Pde5a, Pepd, Pex13, Phactr3, Phc2, Pi16, Pim1,
Pitpnm1, Pkd2l2, Pkhd1l1, Pkp3, Pla2g2e, Plxdc1, Pnma3, Pogk, Polr3k, Popdc2, Ppargc1b, Ppfia1, Ppp6r2, Prag1, Prdm16, Prex2, Prpf38b, Prps1l1, Prss37, Prss57, Psd2, Pspc1, Ptch1, Ptger1, Ptprm,
Ptprr, Ptprz1, Rab43, Radil, Rapgefl1, Rcor2, Rdh11, Reln, Rfx1, Rgl3, Rims2, Rnf19b, Rnh1, Rprd1b, Rps6ka1, Rps6kb2, Rrad, Selenom, Septin2, Sestd1, Sfxn5, Slc1a6, Slc20a2, Slc22a4, Slc25a18,
Slc35c1, Slc35e4, Slc41a3, Slc4a4, Slc7a10, Slc7a7, Slc9a3, Slc9a5, Smarcd2, Smc3, Smg1, Sned1, Snrk, Specc1, Spry3, St3gal2, Stk17b, Strn3, Sult6b1, Syne1, Syvn1, Tbx3, Tex261, Tfcp2l1, Them4,
Timp4, Tjp2, Tmem109, Tmem179b, Tmem41a, Tnc, Treml1, Trpc3, Tst, Ttll5, Tut4, Uap1l1, Ubn2, Unk, Vgll2, Vim, Wiz, Wnt3, Wnt4, Zbtb46, Zfp687, Zic1, Zic2, Zkscan17, ZNF799,
Zpbp

Down-regulated or lower (300):
Acrbp, Adck1, Agbl4, Agpat4, Ak5, Mak, Ankrd6, Ap2m1, Hap1, Arf5, Arfgef2, Arhgap4, Arhgdig, Arpc1a, Arr3, Aspdh, Asphd2, Atg16l2, Atg4a, Atl1, Atp8b2, Rad54l, Atxn7l3b, Bag2, Bcl2l2,
Bend5, Bscl2, Btrc, C19ORF44, C3ORF52, C5ORF30, C5ORF45, Cacna1h, Cacna2d1, Camta1, Capn7, Carmil3, Cartpt, Cbln2, Cbln4, Ccdc28a, Cd1d1, Cd200, Cdh8, Cdk4, Cdk9, Cdkn2c, Cdrt4, Cep63, Chrm3,
Chrna7, Chst1, Clcf1, Cmas, Cnnm3, Cog2, Col16a1, Coro2a, Cox7a2, Cox7a2l, Cpne6, Crtac1, Csk, Csmd3, Csnk1e, Cstf2, Cyp51, Dbnl, Dcxr, Ddhd1, Ddx39a, Dedd, Dennd1b, Dhx30, Dkk3,
Dnajc13, Dpysl3, Drc3, Dusp26, Dync1li1, Dynll1, Eeig1, Eid3, Eml2, Enah, Ephb6, Erbb4, Erh, Evi2b, Evl, Exosc2, F8, Fabp3, Fabp5, FAM205A, Fam98c, Fbxl2, Fbxo9, Fdft1, Fdps,
Fmo1, Frat1, Fstl5, Fto, Ftsj3, Fuca2, Fxyd7, Gabra3, Galns, Galntl6, Gga2, Gnb2, Gne, Gpc1, Gpc3, Gpx4, Gtpbp4, Hbs1l, Hdac3, Hectd2, Herc2, Hk1, HMP19, Hnrnpd, Homer2,
Hook2, Hprt1, Hs6st3, Hsd17b13, Hsf4, Hsp90ab1, Htr1a, Htr2a, Ica1l, Ids, Inpp5f, Irx3, Itga10, Itga2b, Kcnt2, Khk, KIAA0895, KIAA1024L, KIAA1598, Kif1a, Klhdc8a, Klhl21, Lime1, Lingo1, Lmna,
Lrrc25, Lrrc7, Lta4h, Ly6h, Marcksl1, Matk, Mc4r, Memo1, Mest, Mmachc, Mns1, Pfn2, Mrm2, Mtif2, Mycbp2, Myh11, Myl6, Myl6b, N4bp2l1, N4bp2l2, Nck2, Necab2, Nfx1, Nol12, Nol3,
Nop56, Nrp2, Nrsn1, Nsfl1c, Nsun2, Ntpcr, Nudc, Nudt15, Olfm2, Oprl1, Pak3, Pam, Pcdh11x, Pcyox1, Pdlim7, Pecr, Pex12, Phka2, Pip4k2a, Pla2g6, Pld3, Plk4, Pllp, Pnoc, Ppm1e,
Prkacb, Prkar1b, Prmt1, Psma7, Ptgr2, Rab17, Rab27b, Rabepk, Ralbp1, Ralyl, Rasgrf1, Rasgrf2, Rcan2, Rcc1, Rdx, Rerg, Resp18, Rexo2, Rfc4, Rgs11, Rgs17, Rgs4, Robo1, Rpl23, Rpl35a,
Rpl5, Rpl6, Rps15, Rps16, Rps21, Rps23, Rps24, Rps25, Rps28, Rps8, Rrp7a, Rtkn, S100pbp, Scarb2, Sec61a2, Sema6a, Sgsm1, Shoc2, Slc1a1, Slc22a17, Slc25a10, Slc25a11, Slc25a12, Slc6a7, Slit2,
Smurf1, Snapc1, Snca, Sntg1, Sod1, Spats2, Ssbp4, Ssh3, Stk32c, Stmn1, Swi5, Syngr3, Tac1, Tbc1d14, Tcea2, Tceal6, Tceal9, Tdrd7, Terf1, Tfcp2, Thap4, Thoc3, Tmem179, Tox3, Trappc6b,
Tro, Trpc4ap, Tsen34, Ttc3, Ttc39a, Tuba1b, Txndc5, Uchl1, Uckl1, UGT1A3, Usp11, Vgf, Vsnl1, Vwa5b2, Wdr4, Wdr47, Wdr6, Wnt11, Wsb1, Zcchc12, Zdbf2, Zdhhc20, Zfp366, Zfp410, ZNF483
